Organism: Homo sapiens
Source: ChEA3 tissue library, prostate
Content: genes co-expressed with the factor in samples of this tissue

Co-expressed genes (300):
UBE3A, ATRX, FAM185A, CDC37L1, CEP70, RBM41, BCLAF1, RABGAP1, CCDC112, TTC19, WAC, ZNF782, ZNF148, IFT88, USP16, UBXN2B, PGGT1B, PPIL4, EPM2AIP1, ZNF189, ZBTB26, ARB2A, CHIC1, NDUFA5, GCFC2,
TOPORS, SPIN3, ZNF138, IFT74, CFAP97, ZNF510, KIF3A, BDP1, HDAC8, RABEP1, HDHD2, AGGF1, RB1CC1, GPBP1, KLHL23, RLIM, ZDHHC21, RP11-213G2.3, STRBP, SENP6, ST13, CEP63, ZNF181, YTHDC2, SMARCE1,
KIF5B, PDS5B, TMEM168, SMIM10L1, SYNCRIP, ARMCX5, PRP4K, PCMTD1, ZFYVE16, LIN7C, ANKRD49, SRPK2, ZNF260, ZNF254, SMC5, ZNF480, KIF21A, URI1, BRCC3, ERMARD, MATR3, MTERF2, CAAP1, LARP1B, FMR1,
XIAP, UFL1, EPB41L4B, USP47, SYAP1, TCEAL4, MLH3, COQ7, GKAP1, TCEAL8, FAM218A, ANKEF1, CDC40, DHX29, RAPGEF6, GTPBP10, MTX3, TRMO, MIMS2, SEC63, DCUN1D1, RSRC2, SLTM, NEK1, REST,
ZNF107, STX17, PDCD4, FRG1BP, OARD1, FBXO3, ATP7A, PHF14, TAF9B, ZBED5, BAG4, TARS3, ZNF680, USP45, RBM18, TBL1XR1, KRR1, ZBTB24, PWWP2A, VN1R1, SNAPC3, ZBTB33, DNAJC25, SMU1, STEAP2,
DGKE, PDCD2, DDX6, GTF2H2C, CHORDC1, ZNF41, ZNF449, SVIP, CRNKL1, ETFDH, GTF2H1, ESF1, TERF2IP, ZNF658B, CARNMT1, TTC21B, CTPS2, FAM13B, DCP2, SECISBP2L, KIAA1586, ECPAS, RHOT1, PANK3, PPIG,
EEA1, ZNG1A, RBAK, PIK3C2A, ZNF654, UBE2V2, ZNF682, SREK1, ZNF84, RSBN1L, NUFIP2, RAB11A, THOC1, PHF20, AUH, PDHX, ZNF92, MIER3, ZMYND11, ZNF441, PLCB4, BLTP3B, WWP1, DNAJB14, TVP23B,
USP15, MTRES1, FZD3, ATP11B, FBXL3, ARID2, C11orf58, DNM1L, PURB, PCM1, PBRM1, TMEM33, LUC7L2, PSMD6, SCAPER, EIF3E, ZNF195, TTC3P1, RPAP3, DENND4C, CDC42SE2, SLAIN2, ANKHD1, ARHGAP6, SSB,
METTL14, PRMT9, ICE2, PHF3, GOLGA1, SP4, ARL5A, CENPP, CEP57L1, RAB18, CCNC, MAP3K13, IMMP2L, RWDD1, CEP290, CCNH, AP1AR, APPL1, CAPN7, NAA35, NUCB2, PABIR1, RANBP2, MOB1B, ZFP62,
ETFRF1, RRM2B, ZNG1E, DDX3X, ZNF33B, NCOA1, ELMOD2, VPS13A, PHIP, BPNT2, ZC2HC1A, PYGO1, FAM8A1, CLCN3, CLPX, ZNF658, NUDCD2, PUS3, FAM120C, LCA5L, ZHX1, RAD50, FNIP1, AK3, PPP3CA,
SEPTIN11, CCDC186, LRRC58, ZBTB34, SAR1B, NT5DC1, HBS1L, SLU7, TBCEL, SRP19, CPSF6, TRIP11, ATG12, AGBL3, C9orf72, RP13-210D15.8, AQR, MAP7, KIDINS220, ZNF706, KRIT1, AMD1, FAM199X, FAM114A2, LYRM7,
ZNF252P, TMEM184C, WNK3, TP53INP1, ATOSA, CCP110, RBBP6, TC2N, AFF4, ZBTB43, KMT2E, CEP295, DNAJC21, MARVELD2, ARFGEF1, RAD17, ZNF780B, ERP44, ZNF880, SLC30A9, SRSF6, RPS4X, RPS6KA6, TXLNG, ACAT1

Transcription factor: XPA (XPA, DNA damage recognition and repair factor)
